Organism: Homo sapiens
Source: Enrichr library Rare Diseases GeneRIF Gene Lists
Set type: genes associated with a disease
Resource: https://www.ncbi.nlm.nih.gov/gene/about-generif

Genes (11):
- ADAM10 (ADAM metallopeptidase domain 10)
- C5 (complement C5)
- FCGR2A (Fc gamma receptor IIa)
- IL1A (interleukin 1 alpha)
- IL1B (interleukin 1 beta)
- IL1RN (interleukin 1 receptor antagonist)
- MBL2 (mannose binding lectin 2)
- PROC (protein C, inactivator of coagulation factors Va and VIIIa)
- PROCR (protein C receptor)
- SERPINE1 (serpin family E member 1)
- TLR9 (toll like receptor 9)

Set: Meningococcemia
